# SKF-83566

Organism: Homo sapiens
Source: Probes & Drugs

Targets (21):
- ADCY2 (adenylate cyclase 2): inhibitor; cellular pActivity 5.24
- ADRA1A (adrenoceptor alpha 1A): biochemical pActivity 5.83
- ADRA2A (adrenoceptor alpha 2A): biochemical pActivity 5.54
- ADRA2B (adrenoceptor alpha 2B): biochemical pActivity 5.66
- ADRA2C (adrenoceptor alpha 2C): biochemical pActivity 6.1
- DRD1 (dopamine receptor D1): antagonist; biochemical pActivity 9.5; cellular pActivity 5.65
- DRD2 (dopamine receptor D2): biochemical pActivity 5.87
- DRD5 (dopamine receptor D5): antagonist; biochemical pActivity 9.4
- HRH1 (histamine receptor H1): biochemical pActivity 6.12
- HTR1B (5-hydroxytryptamine receptor 1B): biochemical pActivity 5.55
- HTR2A (5-hydroxytryptamine receptor 2A): biochemical pActivity 7.92
- HTR2C (5-hydroxytryptamine receptor 2C): biochemical pActivity 7.51
- HTR5A (5-hydroxytryptamine receptor 5A): biochemical pActivity 6.0
- HTR5BP (5-hydroxytryptamine receptor 5B, pseudogene): biochemical pActivity 6.0
- HTR6 (5-hydroxytryptamine receptor 6): biochemical pActivity 6.9
- HTR7 (5-hydroxytryptamine receptor 7): biochemical pActivity 6.56
- LMNA (lamin A/C): biochemical pActivity 5.75
- MAPK1 (mitogen-activated protein kinase 1): biochemical pActivity 4.85
- SLC6A2 (solute carrier family 6 member 2): biochemical pActivity 7.02
- SLC6A3 (solute carrier family 6 member 3): biochemical pActivity 5.62
- SLC6A4 (solute carrier family 6 member 4): biochemical pActivity 7.76
